GO term: hydrogen peroxide catabolic process
Species: Dictyostelium discoideum
Database: Gene Ontology annotations
Description: The chemical reactions and pathways resulting in the breakdown of hydrogen peroxide (H2O2).
Identifier: GO:0042744
Synonyms: H2O2 catabolic process; hydrogen peroxide breakdown; hydrogen peroxide catabolism; hydrogen peroxide degradation
Parent terms: is a catabolic process; is a hydrogen peroxide metabolic process
Aspect: biological process
Evidence codes: IBA biological aspect of ancestor; IDA direct assay; IEA electronic annotation

Genes annotated directly (5):
- catA (hypothetical protein): involved in, IDA PMID:11004503; IDA PMID:2921242; IEA; IBA
- catB (hypothetical protein): involved in, IDA PMID:11004503; IBA
- DDB_G0291366 (hypothetical protein): involved in, IBA
- prdx4 (thioredoxin peroxidase): involved in, IBA
- prdx5 (hypothetical protein): involved in, IBA
